# developmental and epileptic encephalopathy 53

Organism: Xenopus tropicalis
Source: Alliance of Genome Resources disease annotations
Evidence codes: IEA electronic annotation

A developmental and epileptic encephalopathy characterized by infantile onset of intractable seizures, hypotonia, poor or absent global development, severe intellectual disability and spastic quadriplegia that has material basis in homozygous or compound heterozygous mutation in the SYNJ1 gene on chromosome 21q22.

Associated genes (1):
- synj1 (synaptojanin 1): implicated via orthology, IEA based on SYNJ1 (Hsa)

Identifier: DOID:0080464
Synonyms: DEE53; early infantile epileptic encephalopathy 53; EIEE53
Parent terms: is a early infantile epileptic encephalopathy; is a autosomal recessive disease; is a developmental and epileptic encephalopathy
